Otosclerosis
Homo sapiens, Enrichr library DisGeNET

Set type: genes associated with a disease
Resource: https://www.disgenet.org

Genes (16):
COL1A2, OTSC1, OTSC3, BMP2, OTSC4, HLA-B, HLA-A, BMP4, NOG, ZNF383, COL1A1, CD46, OTSC2, TGFB1, STRC, RELN
